Organism: Caenorhabditis elegans
Source: WormEnrichr library GO Biological Process 2018
Set type: genes annotated to a Gene Ontology biological process

Genes (60):
- apx-1 (Anterior pharynx in excess protein 1;Delta-like protein;EGF-like domain-containing protein)
- atfs-1 (Stress activated transcription factor atfs-1)
- bar-1 (Beta-catenin/armadillo-related protein 1)
- bckd-1B (2-oxoisovalerate dehydrogenase subunit beta, mitochondrial)
- bet-1 (Bromodomain-containing protein bet-1)
- clk-1 (NADPH-dependent 3-demethoxyubiquinone 3-hydroxylase, mitochondrial)
- cwn-1 (Protein Wnt-1)
- daf-1 (Cell surface receptor daf-1)
- daf-10 (Intraflagellar transport protein 122 homolog)
- daf-11 (Receptor-type guanylate cyclase daf-11;guanylate cyclase)
- daf-12 (Nuclear hormone receptor HR3;Nuclear hormone receptor family member daf-12)
- daf-14 (Smad-related protein daf-14)
- daf-16 (Forkhead box protein O)
- daf-18 (Phosphatidylinositol 3,4,5-trisphosphate 3-phosphatase and dual-specificity protein phosphatase daf-18)
- daf-2 (Insulin-like receptor subunit beta;Protein kinase domain-containing protein;receptor protein-tyrosine kinase)
- daf-22 (Non-specific lipid-transfer protein-like 2)
- daf-25 (Dauer abnormal formation protein 25)
- daf-3 (Smad protein daf-3)
- daf-4 (Cell surface receptor daf-4;Serine/threonine-protein kinase receptor;receptor protein serine/threonine kinase)
- daf-7 (Dauer larva development regulatory growth factor daf-7)
- daf-8 (Smad protein daf-8)
- dbt-1 (Lipoamide acyltransferase component of branched-chain alpha-keto acid dehydrogenase complex, mitochondrial)
- dhs-28 (Ketoreductase domain-containing protein)
- drag-1 (Repulsive guidance molecule B homolog drag-1)
- eat-2 (Neuronal acetylcholine receptor subunit eat-2)
- egl-20 (Protein Wnt)
- gcn-2 (Eukaryotic translation initiation factor 2-alpha kinase gcn-2)
- gen-1 (GEN1 Holliday junction resolvase homolog)
- hop-1 (Presenilin hop-1)
- isp-1 (Cytochrome b-c1 complex subunit Rieske, mitochondrial)
- kars-1 (Lysine--tRNA ligase)
- lag-2 (Protein lag-2)
- let-60 (Ras protein let-60)
- let-653 (Protein let-653)
- lin-14 (Protein lin-14)
- lin-17 (Frizzled-4)
- lin-18 (Inactive tyrosine-protein kinase RYK)
- lin-44 (Abnormal cell lineage protein 44)
- lip-1 (Dual specificity protein phosphatase lip-1)
- pash-1 (DRBM domain-containing protein)
- pat-2 (Integrin alpha pat-2)
- pat-3 (Integrin beta pat-3)
- rbr-2 (Lysine-specific demethylase rbr-2)
- rund-1 (RUN domain-containing protein)
- sel-10 (F-box/WD repeat-containing protein sel-10)
- sel-2 (Putative neurobeachin homolog)
- sem-5 (Sex muscle abnormal protein 5)
- sep-1 (Separin homolog sep-1)
- set-16 (PHD-type domain-containing protein)
- slx-1 (Structure-specific endonuclease subunit SLX1 homolog)
- sod-1 (Superoxide dismutase)
- strm-1 (Sterol 4-C-methyltransferase strm-1)
- tln-1 (FERM domain-containing protein;I/LWEQ domain-containing protein;Talin central domain-containing protein)
- tpst-1 (Protein-tyrosine sulfotransferase A)
- uggt-1 (UDP-Glucose Glycoprotein glucosylTransferase)
- uggt-2 (UDP-glucose:Glycoprotein Glucosyltransferase)
- unc-73 (CRAL-TRIO domain-containing protein;DH domain-containing protein;Rho guanine nucleotide exchange factor 26;Triple functional domain protein)
- vav-1 (Protein vav;Protein vav-1)
- xpf-1 (DNA repair endonuclease XPF)
- xrn-2 (5'-3' exoribonuclease 2 homolog)

Set: regulation of nematode larval development (GO:0061062)
